spliceosome conformational change to release U4 (or U4atac) and U1 (or U11) (GO:0000388)
Homo sapiens, miEAA, GO Annotations indirect mature

microRNAs (8):
hsa-miR-149-5p, hsa-miR-151a-5p, hsa-miR-193b-3p, hsa-miR-30b-5p, hsa-miR-425-5p, hsa-miR-548b-3p, hsa-miR-877-3p, hsa-miR-99a-5p
